Compounds and their targets, DGIdb
Organism: Homo sapiens
Each line gives the genes, then the name.

KCNH2 (DTC) -> MMV000621
KCNH2 (DTC) -> MMV008160
KCNH2 (DTC) -> MMV006861
KCNH2 (DTC) -> RO-256981
KCNH2 (DTC) -> NYLIDRIN HYDROCHLORIDE
KCNH2 (DTC) -> TCMDC-124127
KCNH2 (DTC) -> TCMDC-124003
KCNH2 (DTC) -> MMV006169
KCNH2 (DTC) -> MMV665929
KCNH2 (DTC) -> TCMDC-124995
KCNH2 (DTC) -> MMV011522
KCNH2 (DTC) -> TCMDC-124635
KCNH2 (DTC) -> MMV006087
KCNH2 (DTC) -> MMV008212
KCNH2 (DTC) -> TCMDC-124226
KCNH2 (DTC) -> MMV000753
KCNH2 (DTC) -> RO 8-4304
KCNH2 (DTC) -> MMV396704
KCNH2 (DTC) -> TCMDC-124617
KCNH2 (DTC) -> TCMDC-124696
KCNH2 (DTC) -> TCMDC-124632
KCNH2 (DTC) -> TCMDC-123535
KCNH2 (DTC) -> MMV001241
KCNH2 (DTC) -> MMV000340
KCNH2 (DTC) -> SJ000053346
KCNH2 (DTC) -> TCMDC-124834
KCNH2 (DTC) -> SJ000171111
KCNH2 (DTC) -> GNF-PF-2300
KCNH2 (DTC) -> MMV665830
KCNH2 (DTC) -> MMV665852
KCNH2 (DTC) -> GNF-PF-2323
KCNH2 (DTC) -> SJ000310535
KCNH2 (DTC) -> MMV001230
KCNH2 (DTC) -> MMV080034
KCNH2 (DTC) -> MMV665944
KCNH2 (DTC) -> GNF-PF-4857
KCNH2 (DTC) -> SJ000093125
KCNH2 (DTC) -> MMV396632
KCNH2 (DTC) -> SJ000043134
KCNH2 (DTC) -> MMV020490
